Meckel syndrome 6
Xenopus laevis, Alliance of Genome Resources disease annotations

A Meckel syndrome that has material basis in an autosomal recessive mutation of the CC2D2A gene on chromosome 4p15.32.

Identifier: DOID:0070120
Synonyms: Meckel-Gruber syndrome, type 6; Meckel syndrome, type 6; MKS6
Parent terms: is a Meckel syndrome; is a polycystic kidney disease; is a Encephalocele
Evidence codes: IEA electronic annotation

Associated genes (1):
- cc2d2a.L (coiled-coil and C2 domain containing 2A L homeolog): implicated via orthology, IEA based on CC2D2A (Hsa)
